Neurog1 (neurogenin 1)
Mus musculus, DoRothEA, low-confidence levels D and E

Confidence scale: A (highest, curated) to E (lowest, predicted from motifs or co-expression)

Confidence E, positive mode of regulation (369):
2310022A10Rik 2410004B18Rik 2510002D24Rik 2810459M11Rik 4930524B15Rik A3galt2 Aacs Aasdhppt Abca1 Abca5 Abcc9 Abi1 Abl2 Acaca Acad11 Acsm1 Actn1 Adgrb2 Adgrf4 Agtpbp1 Ak3 Akap13 Aldh1l1 Alk Anapc5
Ank3 Ankar Ap3d1 Apba2 Arhgap39 Arhgef18 Arhgef7 Art3 Asb6 Atp1a1 Atp6v1b2 Atxn3 Axdnd1 Axin2 Baz2a BC051142 Bcas3 Bckdk Bcl7b Bcr Bfar Borcs7 C8a Cabin1 Cacna1a
Cacna1b Capza2 Cbfa2t2 Cc2d1b Ccdc107 Ccdc150 Ccdc91 Cd1d1 Cd1d2 Cd274 Cd3g Cd84 Cdc20b Cdc25b Cdc25c Cdh12 Ceacam15 Ceacam9 Cenph Cerkl Cfap70 Chrnb4 Clcc1 Clk1 Cmtr1
Cnbd2 Cnot3 Cobll1 Cog4 Col6a5 Cpb2 Cplane2 Cpne6 Cracd Crmp1 Cse1l Csn1s1 Csrnp3 Ctnnb1 Cttn Cubn Cul1 Cul9 Cxcl13 Cxxc1 Dab1 Daglb Ddx4 Dennd1a Dhrs13
Dhrs9 Dhx37 Dld Dnah12 Dym Eif4enif1 Eif4g3 Eif5b Elf2 Elmo2 Elof1 Emb Ergic1 Fam163b Fam193b Fam227b Fbxo4 Fbxo6 Fhl5 Fndc3b Foxn3 Frey1 Frmpd2 Gjb1 Gmds
Gng2 Gpr19 Grb14 Grm4 Gzmk Has1 Hccs Hdhd5 Hgd Hif1an Hira Hmox2 Hnrnpl Hoxa9 Il10rb Il17f Il18rap Itgae Itprip Jag2 Jakmip3 Kcnmb3 Kdm2b Kdm7a Klhl2
Klrk1 Kpnb1 Krtap5-2 Lair1 Large2 Lgsn Liph Lmbr1l Lrit3 Lrrc37a Macf1 Madd Mansc1 Map2 Map2k5 Map3k6 Mapk10 Marchf11 Mbnl2 Mcmdc2 Mcts1 Mdga2 Med15 Med23 Mei1
Melk Mesp2 Metrnl Mical3 Minpp1 Mkrn1 Mogat1 Mrgpra1 Mrgpra2a Mrgpra2b Mrgpra3 Mrgpra4 Mrgpra6 Mrgpra9 Mrgprb1 Mrgprb2 Mrgprb3 Mrgprb4 Mrgprb5 Mrgprb8 Mrgprx1 Mrgprx2 Mrln Mroh9 Mrpl19
Mrtfb Mtr Myef2 Myo18b Mysm1 N4bp2l2 Nasp Nbas Ncoa4 Ncoa5 Ndufs1 Neurod1 Neurod2 Nfatc2ip Nlrp4a Nlrp4b Nlrp4c Nlrp4e Nlrp4f Nrk Nrxn1 Ntaq1 Olfml1 Or10a4 Or4b1
Or4b12 Or4b13 Or4b1b Or4b1c Or4b1d Or4c12 Or4c12b Or4d1 Or5j3 Or5v1 Or5v1b Or7a36 Or7a38 Or7a40 Or7a42 Orc3 Ovgp1 Pacrg Palmd Pcdh17 Pcdha7 Pcdha8 Pclo Pcsk2 Pde6h
Phf19 Phldb2 Pierce2 Piezo2 Pkdrej Pla1a Plec Plekhb2 Pls3 Pltp Pnpla7 Podxl2 Poln Ppargc1b Prl Psmf1 Ptpn20 Ptpn3 Ptrh2 Pxk Pym1 Ranbp9 Rapgef4 Rassf8 Reck
Rfx7 Rgs21 Rhbdf2 Ric8b Rin1 Rnf151 Runx1 Rxrg Samsn1 Scaper Scara5 Scn11a Scn3a Sell Senp2 Serpinb7 Sf3b3 Shc1 Shc4 Sidt1 Siglecg Sipa1 Slc24a5 Slc25a36 Slc26a7
Slc36a1 Slc45a4 Slc4a8 Slc5a4a Slc6a13 Slc6a17 Smarca2 Smc6 Socs7 Spata31 St7 Stam Star Stk32a Stk32c Sun3 Tbc1d5 Tcf4 Tgm1 Tgm7 Thpo Tial1 Tiam2 Tjp2 Tlk1
Tmc2 Tmcc1 Tmem186 Tmem191 Tmem260 Tmem266 Tnfaip6 Tnip1 Tnn Tox2 Tpcn1 Tpr Trappc6b Trem2 Trim10 Trim68 Trmt61a Trpc3 Tshz2 Tulp4 Uba5 Ugt1a2 Ugt1a5 Upf2 Usp42
Usp44 Vpreb1a Vpreb1b Wbp2nl Wbp4 Wdr36 Wdr59 Wnt4 Zbtb20 Zbtb37 Zfp185 Zfp260 Zfp280c Zfp36l1 Zfp750 Zfp827 Zfy1 Zfy2 Zscan2
